# 472 min post first-cleavage Ce

Organism: Caenorhabditis elegans
Source: WormBase development annotations

The time period encompassing the 472nd minute post first cleavage at 20 Centigrade with respect to Sulston's lineage tree.

Genes expressed at this stage: WBPaper00040986 (56):
- sup-37 (C2H2-type domain-containing protein)
- lin-39 (Homeobox protein lin-39)
- cep-1 (Transcription factor cep-1)
- ceh-16 (Homeobox protein engrailed-like ceh-16)
- ttx-3 (LIM/homeobox protein ttx-3)
- nhr-68 (NR LBD domain-containing protein;Nuclear hormone receptor family member nhr-68)
- egl-5 (Homeobox protein egl-5)
- unc-130 (Forkhead box protein unc-130)
- lin-26 (Transcription factor lin-26)
- pha-4 (Defective pharyngeal development protein 4)
- gadr-1 (pseudo)
- attf-4 (AT hook-containing protein attf-4)
- ceh-21 (Homeobox protein ceh-21)
- dhhc-10 (Palmitoyltransferase)
- die-1 (C2H2-type domain-containing protein)
- madf-10 (MADF domain-containing protein)
- cnd-1 (Neurogenic differentiation factor 1)
- fkh-4 (Forkhead box protein fkh-4)
- nfyb-1 (Nuclear transcription factor Y subunit nfyb-1)
- myrf-2 (Myelin regulatory factor homolog 2, N-terminal)
- ceh-41 (Homeobox domain-containing protein)
- mnm-2 (Zinc finger protein mnm-2)
- zip-8 (bZIP transcription factor 8)
- ama-1 (DNA-directed RNA polymerase II subunit RPB1)
- elt-6 (Transcription factor elt-6)
- nhr-49 (NR LBD domain-containing protein;Nuclear hormone receptor family member nhr-49)
- dsl-1 (Delta-like protein dsl-1)
- pgp-3 (Multidrug resistance protein pgp-3)
- ges-1 (Gut esterase 1)
- nhr-69 (Nuclear hormone receptor family member nhr-69)
- saeg-2 (Suppressor of activated egl-4 protein 2)
- sdz-28 (BTB domain-containing protein)
- elt-1 (GATA-type domain-containing protein;Transcription factor elt-1)
- eor-1 (C2H2-type domain-containing protein;Zinc finger protein)
- pal-1 (Homeobox protein pal-1)
- swsn-7 (ARID domain-containing protein;SWI/SNF chromatin remodeling complex subunit swsn-7)
- nhr-23 (Nuclear hormone receptor family member nhr-23)
- R144.3 (C2H2-type domain-containing protein)
- F21D5.9 (C2H2-type domain-containing protein)
- ceh-6 (Homeobox protein ceh-6)
- glp-1 (glp-1/Notch intracellular domain)
- rbm-26 (C3H1-type domain-containing protein;RRM domain-containing protein)
- moe-3 (CCCH-type zinc finger protein moe-3)
- C25D7.10 (TPT domain-containing protein)
- tbx-8 (T-box transcription factor tbx-8)
- C50F7.5 (Basic proline-rich protein)
- egl-27 (Egg-laying defective protein 27;GATA-type domain-containing protein)
- ceh-43 (Homeobox domain-containing protein;Homeobox protein ceh-43)
- tps-2 (Alpha,alpha-trehalose-phosphate synthase;Trehalose-6-phosphate phosphatase C-terminal domain-containing protein)
- mab-5 (Homeobox protein mab-5)
- cdc-5L (Cell division cycle 5-like protein)
- lsy-27 (Zinc finger protein lsy-27)
- rad-54.L2 (Helicase ARIP4;Helicase ATP-binding domain-containing protein)
- alr-1 (Homeobox ARX homolog alr-1)
- nhr-25 (Nuclear hormone receptor family member nhr-25)
- nhr-171 (Nuclear receptor domain-containing protein)

Identifier: WBls:0000583
Parent terms: is a occurrent; is a C. elegans life stage occurring during 2-fold embryo; part of 2-fold embryo Ce
